# ZSCAN30 (zinc finger and SCAN domain containing 30)

Organism: Homo sapiens
Source: ChEA3 tissue library, retina
Content: genes co-expressed with the factor in samples of this tissue

Co-expressed genes (300):
ORC4, XAF1, FCRL5, APOL4, FBXO15, TMEM182, TMEM212, CCDC169, CYB5R4, MYLK3, KLRD1, FGF13, FSIP2, CYSLTR1, OLA1P3, ZNF383, CCDC122, SULT1B1, ZNF519, HELB, SHISA9, CYP46A1, CCDC30, MTRFR, ATP9B,
INO80C, CFAP69, FAM47E, REL, HNRNPA1P54, ZNF571, SHC4, ACSM2A, AKR1B15, NFX1, MYORG, SPTLC3, ANKRD20A19P, SLFN12L, GBP4, MAB21L3, ZC3H11D, CCDC144A, MORC4, EFHC1, FIRRM, PARP15, GRAMD4P3, PCDHA4, CCDC125,
ZNF670-ZNF695, ODF2L, CFAP54, ANKRD36BP2, PTPRC, RP11-526A4.1, ZNF675, TOGARAM2, HTN1, RP11-455G16.1, C12orf76, SPATA6L, CYB5R5, ALG11, DYNAP, MTND5P32, SLC35E3, WDPCP, ASTN2, ZKSCAN3, AL023806.1, MUC3A, C4orf36, C16orf54, RP11-536C10.3,
CTC-281F24.3, LIMS3, ASB3, FRK, DNAH3, ACSM2B, ARHGAP15, AL138479.3, WTIP, TNFRSF9, REXO1L1P, ANKLE1, KPNA5, HHLA1, TBC1D8B, POTEC, ERVW-1, ZNF506, LINC02898, ZNF493, KCNV1, GSTO2, L2HGDH, SRD5A1, GNRHR2,
RP11-153M7.3, ANKRD26P1, TCAF2, RP11-307A17.2, IQCF3, ZNF480, GOLGA2P11, ATP5F1AP10, ZNF471, TPTEP1, ADAM32, RP11-1217F2.17, SLC9A4, MYOM3, OR4A14P, INTU, SCIMP, GABRP, KATNAL2, RP11-159F24.2, C4BPB, UTS2B, KLF8, NECTIN4-AS1, CYP2C9,
CMSS1, NXNL2, RP11-504P24.3, GLIPR1L2, SFT2D2, TPM3P9, SPINK1, WHAMMP3, CD1A, PPIAL4G, THUMPD1, FAM228B, EPB41L4A, PGBD2, HLA-L, HLA-DQA1, CPN2, GRIN2B, HTN3, ERICH3, GYG2P1, KCNJ15, GSTM2, LCLAT1, ZNF19,
EPPIN, WHAMMP2, TMC2, HHLA2, ABCC9, RP11-74M13.4, MTCO3P13, SCGB3A2, ZNF562, AC079753.4, RP11-749H20.3, NAALADL2, VWA3B, PATE4, CNR2, TEX9, CLEC4E, ANKRD20A8P, CFAP92, CASP10, NPAP1, FBXO24, KYNU, WFDC11, FAM241A,
LINC00680, TAC4, KCNMB1, SCIN, HYKK, KLHL33, TTC34, FOXL2NB, TMEM45A, GADL1, CTD-2311M21.2, TESPA1, OPHN1, VNN3P, KIR3DX1, LILRB4, AL356289.1, ABO, AC008072.1, TRPM8, MIPOL1, CACNB4, LDHAL6CP, ADAMTS4, ZNF773,
KCNE4, TPH2, AC004980.9, ZDHHC15, STK33, CIBAR2, NEDD4, BLOC1S6, CHST12, OLR1, SFTPB, SIGLEC10, EFCAB5, GYPA, FTO, ALPK1, AC073065.3, ABHD12B, HYAL4, NPB, RPS6KA5, FCAR, MUC17, CLN5, RPL3L,
RP11-402K9.1, PLA2G7, CFAP251, POTEB, ZNF788P, SKINT1L, MTND2P13, MS4A2, CRYBB2P1, SLAMF6, CORIN, PNLIPRP1, ANXA13, MOSPD2, NADSYN1, PDE11A, SIGLEC8, C5AR1, SPC25, NBPF9, AP002962.1, ATP10B, CYP3A5, TMPRSS11BNL, RP11-9J18.1,
RP11-566K19.12, MX2, CACNA1A, SPATA31D1, SMR3A, ADGRF1, MPV17L, KIAA1328, ACKR2, LRRC74B, OFCC1, B4GALNT2, RP5-1000K24.2, SEPTIN7P2, GPR82, AP4S1, SEL1L2, IGSF6, CYP4F8, ANKRD20A3P, SEC14L6, AL596220.1, ACADSB, MTND5P13, CCDC144BP,
MCOLN2, PPP5D1P, POU2AF1, ARHGAP28, TPTE2P2, OR11A1, ZNF44, RP5-1063M23.3, FAR2P1, SZT2, PRDM7, OR7E94P, SLC2A5, FAM221A, SPN, MTND6P19, CYP4F11, PMM2, OR7A5, EFCAB12, CAPS2, CCDC90B, ZNF585B, ATXN3, GALR1
